Organism: Homo sapiens
Source: Human Reference Atlas ASCT+B tables
Organ: lymph node
References: Appay V, van Lier RA, Sallusto F, Roederer M. Phenotype and function of human T lymphocyte subsets: consensus and issues. Cytometry A. 2008 Nov;7311:975-83. https://doi.org/10.1002/cyto.a.20643. PMID: 18785267.; https://doi.org/10.1002/cyto.a.20643

Gene markers (4):
- CCR7 (C-C motif chemokine receptor 7)
- CD3D (CD3 delta subunit of T-cell receptor complex)
- CD8A (CD8 subunit alpha)
- SELL (selectin L)

Protein markers (6):
CD45RA+, CD8+, CD3+, CD4-, CCR7+, CD28+

Cell type: Naive CD8+ T cell, lymph node
Located in: Interfollicular Cortex; Paracortical Cord
